Barber-Say syndrome
Homo sapiens, GenCC gene-disease validity submissions

Identifier: MONDO:0008853

Genes (1):
- TWIST2 (twist family bHLH transcription factor 2): strong (autosomal dominant, Labcorp Genetics (formerly Invitae)) PMID:26119818; supportive (autosomal dominant, Orphanet) PMID:26119818; strong (autosomal dominant, PanelApp Australia) PMID:20691403 PMID:21931173
